Organism: Xenopus tropicalis
Source: Alliance of Genome Resources disease annotations
Further genes annotated only to more specific terms: 331
Evidence codes: IEA electronic annotation

Associated genes (82):
- lnpep (leucyl/cystinyl aminopeptidase): marker via orthology, IEA based on LNPEP (Hsa)
- ccne1 (cyclin E1): marker via orthology, IEA based on CCNE1 (Hsa)
- inha (inhibin subunit alpha): marker via orthology, IEA based on INHA (Hsa)
- cd44 (CD44 molecule (IN blood group)): marker via orthology, IEA based on CD44 (Hsa)
- kdr (kinase insert domain receptor): marker via orthology, IEA based on KDR (Hsa)
- gsk3b (glycogen synthase kinase 3 beta): marker via orthology, IEA based on GSK3B (Hsa)
- hras (HRas proto-oncogene, GTPase): marker via orthology, IEA based on HRAS (Hsa)
- pou5f3.2 (POU class 5 homeobox 3, gene 2): marker via orthology, IEA based on POU5F1 (Hsa)
- kdrl (kinase insert domain receptor like): implicated via orthology, IEA based on FLT1 (Hsa)
- pde4d (phosphodiesterase 4D): marker via orthology, IEA based on Pde4d (Rno)
- rela (RELA proto-oncogene, NF-kB subunit): marker via orthology, IEA based on RELA (Hsa)
- map2k1 (mitogen-activated protein kinase kinase 1): implicated via orthology, IEA based on MAP2K1 (Hsa) | marker via orthology, IEA based on Map2k1 (Rno)
- srsf1 (serine/arginine-rich splicing factor 1): marker via orthology, IEA based on SRSF1 (Hsa)
- fgf8 (fibroblast growth factor 8): marker via orthology, IEA based on FGF8 (Hsa)
- pak1 (p21 protein (Cdc42/Rac)-activated kinase 1): implicated via orthology, IEA based on PAK1 (Hsa)
- il6 (interleukin 6): marker via orthology, IEA based on Il6 (Rno)
- ctnna1 (catenin alpha 1): marker via orthology, IEA based on CTNNA1 (Hsa)
- ptgs2 (prostaglandin-endoperoxide synthase 2): marker via orthology, IEA based on PTGS2 (Hsa)
- birc5 (baculoviral IAP repeat containing 5): marker via orthology, IEA based on BIRC5 (Hsa)
- lhcgr (luteinizing hormone/choriogonadotropin receptor): marker via orthology, IEA based on LHCGR (Hsa)
- mhc2-dab (major histocompatibility complex, class II, DA beta): implicated via orthology, IEA based on HLA-DRB1 (Hsa)
- vegfb (vascular endothelial growth factor B): implicated via orthology, IEA based on VEGFA (Hsa)
- cdh1 (cadherin 1, type 1): implicated via orthology, IEA based on CDH1 (Hsa) | marker via orthology, IEA based on CDH1 (Hsa)
- ccnd2 (cyclin D2): implicated via orthology, IEA based on CCND2 (Hsa)
- chek2 (checkpoint kinase 2): implicated via orthology, IEA based on CHEK2 (Hsa)
- st14 (suppression of tumorigenicity 14): marker via orthology, IEA based on ST14 (Hsa)
- mgp (matrix Gla protein): marker via orthology, IEA based on MGP (Hsa)
- atp7b (ATPase, Cu++ transporting, beta polypeptide): marker via orthology, IEA based on ATP7B (Hsa)
- tnf (tumor necrosis factor): marker via orthology, IEA based on Tnf (Rno)
- smad7 (SMAD family member 7): implicated via orthology, IEA based on SMAD7 (Hsa)
- dnmt1 (DNA methyltransferase 1): implicated via orthology, IEA based on DNMT1 (Hsa)
- tp63 (tumor protein p63): implicated via orthology, IEA based on TP63 (Hsa)
- amhr2 (anti-Mullerian hormone receptor type II): marker via orthology, IEA based on AMHR2 (Hsa)
- kras (KRAS proto-oncogene, GTPase): implicated via orthology, IEA based on KRAS (Hsa)
- tert (telomerase reverse transcriptase): marker via orthology, IEA based on TERT (Hsa)
- kit (KIT proto-oncogene receptor tyrosine kinase): marker via orthology, IEA based on KIT (Hsa)
- top2a (DNA topoisomerase II alpha): marker via orthology, IEA based on TOP2A (Hsa)
- vegfa (vascular endothelial growth factor A): implicated via orthology, IEA based on VEGFA (Hsa)
- bcl2 (B-cell CLL/lymphoma 2): marker via orthology, IEA based on BCL2 (Hsa)
- phb1 (prohibitin 1): implicated via orthology, IEA based on PHB1 (Hsa)
- pou5f3.3 (POU class 5 homeobox 3, gene 3): marker via orthology, IEA based on POU5F1 (Hsa)
- f3 (coagulation factor III (thromboplastin, tissue factor)): marker via orthology, IEA based on F3 (Rno)
- smad6 (SMAD family member 6): implicated via orthology, IEA based on SMAD6 (Hsa)
- brip1 (BRCA1 interacting DNA helicase 1): implicated via orthology, IEA based on BRIP1 (Hsa)
- stat3.2 (signal transducer and activator of transcription 3, gene 2): marker via orthology, IEA based on STAT3 (Hsa)
- skp2 (S-phase kinase-associated protein 2, E3 ubiquitin protein ligase): marker via orthology, IEA based on SKP2 (Hsa)
- fhit (fragile histidine triad): implicated via orthology, IEA based on FHIT (Hsa)
- aqp5 (aquaporin 5): marker via orthology, IEA based on Aqp5 (Rno)
- egfr (epidermal growth factor receptor): marker via orthology, IEA based on EGFR (Hsa)
- ercc2 (excision repair cross-complementation group 2): implicated via orthology, IEA based on ERCC2 (Hsa)
- cadm1 (cell adhesion molecule 1): implicated via orthology, IEA based on CADM1 (Hsa)
- tp73 (tumor protein p73): marker via orthology, IEA based on TP73 (Hsa) | implicated via orthology, IEA based on TP73 (Hsa)
- cdkn1a (cyclin-dependent kinase inhibitor 1A): marker via orthology, IEA based on CDKN1A (Hsa)
- cdkn1b (cyclin-dependent kinase inhibitor 1B (p27, Kip1)): marker via orthology, IEA based on CDKN1B (Hsa)
- braf (B-Raf proto-oncogene, serine/threonine kinase): implicated via orthology, IEA based on BRAF (Hsa)
- cdkn2b (cyclin-dependent kinase inhibitor 2B): implicated via orthology, IEA based on CDKN2A (Hsa), CDKN2B (Hsa) | marker via orthology, IEA based on CDKN2A (Hsa)
- cdk4 (cyclin-dependent kinase 4): marker via orthology, IEA based on CDK4 (Hsa)
- hdac1 (histone deacetylase 1): marker via orthology, IEA based on HDAC1 (Hsa)
- erbb2 (erb-b2 receptor tyrosine kinase 2): marker via orthology, IEA based on ERBB2 (Hsa)
- fancf (FA complementation group F): implicated via orthology, IEA based on FANCF (Hsa)
- cdk2 (cyclin-dependent kinase 2): implicated via orthology, IEA based on CDK2 (Hsa) | marker via orthology, IEA based on CDK2 (Hsa)
- xiap (X-linked inhibitor of apoptosis): implicated via orthology, IEA based on XIAP (Hsa)
- mmp2 (matrix metallopeptidase 2): implicated via orthology, IEA based on MMP2 (Hsa)
- fgfr2 (fibroblast growth factor receptor 2): marker via orthology, IEA based on FGFR2 (Hsa)
- amh (anti-Mullerian hormone): marker via orthology, IEA based on AMH (Hsa)
- brca2 (BRCA2, DNA repair associated): implicated via orthology, IEA based on Brca2 (Rno)
- mcph1 (microcephalin 1): marker via orthology, IEA based on MCPH1 (Hsa)
- erbb4 (erb-b2 receptor tyrosine kinase 4): marker via orthology, IEA based on ERBB4 (Hsa)
- ctnnb1 (catenin beta 1): marker via orthology, IEA based on CTNNB1 (Hsa)
- bcl2l1 (BCL2 like 1): implicated via orthology, IEA based on BCL2L1 (Hsa)
- pdgfrb (platelet-derived growth factor receptor, beta polypeptide): marker via orthology, IEA based on PDGFRB (Hsa)
- pou5f3 (POU class 5 homeobox 3, gene 1): marker via orthology, IEA based on POU5F1 (Hsa)
- msh2 (mutS homolog 2): marker via orthology, IEA based on MSH2 (Hsa)
- hdac2 (histone deacetylase 2): marker via orthology, IEA based on HDAC2 (Hsa)
- sult1a1 (sulfotransferase family 1A member 1): implicated via orthology, IEA based on SULT1A1 (Hsa)
- patl2 (protein associated with topoisomerase II homolog 2): implicated via orthology, IEA based on Patl2 (Mmu)
- timp3 (TIMP metallopeptidase inhibitor 3): marker via orthology, IEA based on TIMP3 (Hsa)
- pdgfra (platelet derived growth factor receptor alpha): marker via orthology, IEA based on PDGFRA (Hsa)
- cdh3 (cadherin 3): marker via orthology, IEA based on CDH1 (Hsa) | implicated via orthology, IEA based on CDH1 (Hsa)
- rb1 (retinoblastoma 1): implicated via orthology, IEA based on RB1 (Hsa) | marker via orthology, IEA based on RB1 (Hsa)
- erbb3 (erb-b2 receptor tyrosine kinase 3): marker via orthology, IEA based on ERBB3 (Hsa)
- stat3 (signal transducer and activator of transcription 3 gene 1): marker via orthology, IEA based on STAT3 (Hsa)

Disease: ovarian disease
A female reproductive system disease that is located in the ovary.
Identifier: DOID:1100
Synonyms: ovarian diseases
Parent terms: is a gonadal disease; is a Adnexal Diseases
Child terms with annotated genes: leukoencephalopathy with vanishing white matter (5); progressive leukoencephalopathy with ovarian failure (1); acromesomelic dysplasia 3 (1); ovarian dysfunction (60); ovarian cyst (56); ovarian hyperstimulation syndrome (7); Ovarian Neoplasms (245); Primary Ovarian Failure (72)
